Organism: Mus musculus
Source: Mouse Genome Informatics, Mammalian Phenotype annotations of single-gene genotypes

Genes whose perturbation gives this phenotype (18):
- 1700016L21Rik (RIKEN cDNA 1700016L21 gene): 1700016L21Rik<Tg(Itgax-HBEGF/EGFP)57Lan>/0 PMID:16116220
- Bcr (BCR activator of RhoGEF and GTPase): Bcr<tm1Hkp>/Bcr<tm1Hkp> PMID:7889565
- Brca2 (breast cancer 2, early onset): Brca2<tm1Hst>/Brca2<tm1Hst> PMID:12619154
- Cd36 (CD36 molecule): Cd36<tm1Frm>/Cd36<tm1Frm> PMID:16061696
- Cfp (complement factor properdin): Cfp<tm1Cmst>/Cfp<tm1Cmst> PMID:18292556
- Clcn3 (chloride channel, voltage-sensitive 3): Clcn3<tm1Lamb>/Clcn3<tm1Lamb> PMID:16522634
- Ctsc (cathepsin C): Ctsc<tm1Ley>/Ctsc<tm1Ley> PMID:14966572
- Cyba (cytochrome b-245, alpha polypeptide): Cyba<nmf333>/Cyba<nmf333> PMID:18292807
- Ffar2 (free fatty acid receptor 2): Ffar2<tm2Lex>/Ffar2<tm2Lex> PMID:19917676
- Il18 (interleukin 18): Il18<tm1Liew>/Il18<tm1Liew> PMID:10453027
- Il1r1 (interleukin 1 receptor, type I): Il1r1<tm1Imx>/Il1r1<tm1Imx> PMID:11994477
- Lcn2 (lipocalin 2): Lcn2<tm1Aade>/Lcn2<tm1Aade> PMID:15531878
- Lgals3 (lectin, galactose binding, soluble 3): Lgals3<tm1Poi>/Lgals3<tm1Poi> PMID:18202191
- Mpo (myeloperoxidase): Mpo<tm1Lus>/Mpo<tm1Lus> PMID:11593004
- Muc5b (mucin 5, subtype B, tracheobronchial): Muc5b<tm1.2Evns>/Muc5b<tm1.2Evns> PMID:24317696
- Serpinb1a (serine (or cysteine) peptidase inhibitor, clade B, member 1a): Serpinb1a<tm1.1Cben>/Serpinb1a<tm1.1Cben> PMID:17664292
- Smtn (smoothelin): Smtn<tm1Gve>/Smtn<tm1Gve> PMID:16285958
- Spi1 (Spi-1 proto-oncogene): Spi1<tm1Ram>/Spi1<tm1Ram> PMID:8896458

Phenotype: sepsis
presence of various pathogenic organisms, or their toxins, in the blood or tissues
Identifier: MP:0005044
Parent terms: is a abnormal response to infection
